Organism: Mus musculus
Source: miEAA, miRWalk GO mature

microRNAs (16):
- mmu-let-7b-5p
- mmu-miR-106b-5p
- mmu-miR-124-3p
- mmu-miR-195a-5p
- mmu-miR-26a-5p
- mmu-miR-291a-3p
- mmu-miR-291b-3p
- mmu-miR-294-3p
- mmu-miR-295-3p
- mmu-miR-301b-3p
- mmu-miR-302d-3p
- mmu-miR-30e-5p
- mmu-miR-340-5p
- mmu-miR-362-5p
- mmu-miR-7b-5p
- mmu-miR-93-5p

microRNA set: GO0000086 g2 m transition of mitotic cell cycle
